# prolyl-tRNA aminoacylation

Organism: Saccharomyces cerevisiae S288C
Source: Gene Ontology annotations
Aspect: biological process
Evidence codes: IBA biological aspect of ancestor; IDA direct assay; IEA electronic annotation

The process of coupling proline to prolyl-tRNA, catalyzed by prolyl-tRNA synthetase. The prolyl-tRNA synthetase is a class-II synthetase. The activated amino acid is transferred to the 3'-OH group of a methionine-accetping tRNA.

Genes annotated directly (2):
- AIM10 (putative proline--tRNA ligase AIM10): involved in, IEA; IBA
- YHR020W (proline--tRNA ligase): involved in, IDA PMID:16864571; IEA; IBA

Identifier: GO:0006433
Parent terms: is a tRNA aminoacylation for protein translation
